Gene set: cofactor biosynthetic process (GO:0051188)
Species: Caenorhabditis elegans
Database: WormEnrichr library Coexpression Predicted GO Biological Process 2018
Set type: genes predicted for the term from their co-expression with genes already linked to it

Genes (156):
tmem-208, ndx-4, dnj-9, pmlr-1, rnf-5, aos-1, vps-28, ubc-9, exos-7, taf-10, taf-13, gclm-1, tin-13, rpb-9, prel-1, pbs-7, idi-1, C43E11.9, mxl-1, arx-7, sir-2.4, ZC434.4, let-49, exos-3, dhfr-1,
fem-3, arch-1, dscc-1, C47G2.3, rnp-2, psmd-9, evl-20, lsm-1, tsen-2, mrps-18A, F49C12.11, cdk-7, mrpl-51, cyb-2.2, isy-1, coq-5, dpy-30, natb-1, sftb-6, ccnk-1, utp-11, arv-1, apc-11, pfd-1, ran-5,
psf-2, josd-1, ubc-16, mrpl-23, rpb-7, coq-4, cni-1, mif-3, F45G2.9, lcmt-1, pbs-4, blos-1, W09G3.8, thk-1, cfim-1, pal-1, vps-22, emg-1, T13F2.2, F52C12.2, trpp-3, swah-1, tdpt-1, mrg-1, der-2,
rfk-1, popl-7, hmg-5, dad-1, snu-13, blos-4, R08D7.5, nstp-1, bath-41, mdt-10, rnp-4, cyb-2.1, rei-1, phip-1, mrps-21, emc-6, dnj-21, mrpl-13, tpk-1, F22B5.10, psf-1, tin-9.1, fndc-1, F25G6.8, lsm-6,
lin-37, kbp-2, mals-1, arl-8, spcs-2, C49H3.4, F25B4.7, blos-2, gfl-1, mutd-1, dlc-1, trpp-6, npp-18, C48B6.2, cfap-20, bud-31, dnc-2, pen-2, snr-5, nxt-1, taf-11.3, rpc-25, tin-10, cks-1, rfc-3,
F25H9.7, cyn-10, F26D11.1, sam-4, mrps-24, arl-5, air-1, trpp-5, gtf-2H3, ssup-72, nol-16, Y57G11C.33, daf-41, memb-1, ubh-2, pgap-2, T03F1.12, immp-1, xpa-1, cpsf-4, lpd-8, prp-18, trpp-4, mrpl-24, hsb-1,
bir-1, atg-5, mdt-20, snr-4, leo-1, snpn-1
